Organism: Danio rerio
Source: FishEnrichr library GO Biological Process 2018
Set type: genes annotated to a Gene Ontology biological process

Genes (50):
s1pr1, pdgfc, sema4d, fgf8a, hgfa, wnt11, si:dkey-49n23, pdgfbb, sema6cb, znf703, sema3d, sema3e, sema5ba, sema5bb, sema4ba, sema4bb, sema3g, cxcl12a, gata3, sema4e, sema5a, elp5, sema3ga, pdgfd, si:ch211-113g11,
sema3b, fgf1a, apela, sema6bb, pdgfba, fgf3, sema3fa, sema3fb, shtn1, ptp4a1, sema4ab, sema6d, sema3c, pdgfab, sema7a, si:ch211-129c21, sema4c, pdgfaa, elp6, nsmfb, sema3gb, cxcl12b, ptk2aa, sema3h, sema4ga

Gene set: positive regulation of cell migration (GO:0030335)
